# Chronic periaortitis

Organism: Homo sapiens
Source: DisGeNET, all sources
Class: Disease or Syndrome

Score below 0.1, mostly text-mined (9):
- CCR5 (C-C motif chemokine receptor 5)
- CRP (C-reactive protein)
- FCGR2A (Fc gamma receptor IIa)
- HLA-B (major histocompatibility complex, class I, B)
- HLA-DRB1 (major histocompatibility complex, class II, DR beta 1)
- TLR4 (toll like receptor 4)
- TNF (tumor necrosis factor)
- VEGFA (vascular endothelial growth factor A)
- TRIM63 (tripartite motif containing 63)

UMLS: C0031022
